GO term: lens development in camera-type eye
Species: Homo sapiens
Database: Gene Ontology annotations
Description: The process whose specific outcome is the progression of the lens over time, from its formation to the mature structure. The lens is a transparent structure in the eye through which light is focused onto the retina. An example of this process is found in Mus musculus.
Identifier: GO:0002088
Synonyms: lens development; lens development in camera-style eye
Parent terms: is a animal gross anatomical part developmental process; part of camera-type eye development
Child terms with annotated genes: lens morphogenesis in camera-type eye (14); lens fiber cell differentiation (20)
Aspect: biological process
Evidence codes: IBA biological aspect of ancestor; IEA electronic annotation; IEP expression pattern; IMP mutant phenotype; ISS sequence or structural similarity; TAS traceable author statement

Genes annotated directly (12):
- WNT2B (Wnt family member 2B): involved in, ISS PMID:16258938
- FOXE3 (forkhead box E3): involved in, IMP PMID:27218149; IEA; ISS PMID:17064680
- CRYBA1 (crystallin beta A1): involved in, IBA; IEA
- UNC45B (unc-45 myosin chaperone B): involved in, ISS
- WNT5A (Wnt family member 5A): involved in, ISS PMID:16258938
- MED1 (mediator complex subunit 1): involved in, ISS; IEA
- PROX1 (prospero homeobox 1): involved in, IEP PMID:8812486
- SIX3 (SIX homeobox 3): involved in, ISS; IEA
- WNT2 (Wnt family member 2): involved in, ISS PMID:16258938
- PITX3 (paired like homeodomain 3): involved in, ISS
- LENEP (lens epithelial protein): involved in, TAS PMID:10655141
- CRYGD (crystallin gamma D): involved in, ISS; IBA

Genes annotated directly: involved in, IBA (13):
- CRYAA (crystallin alpha A)
- CRYBA2 (crystallin beta A2)
- CRYBA4 (crystallin beta A4)
- CRYBB1 (crystallin beta B1)
- CRYBB2 (crystallin beta B2)
- CRYBB3 (crystallin beta B3)
- CRYBG3 (crystallin beta-gamma domain containing 3)
- CRYGA (crystallin gamma A)
- CRYGB (crystallin gamma B)
- CRYGC (crystallin gamma C)
- CRYGN (crystallin gamma N)
- CRYGS (crystallin gamma S)
- NHS (NHS actin remodeling regulator)

Further genes annotated to more specific terms (23):
ABI2, ATF4, BFSP1, EFNA5, EPHA2, HIPK1, HIPK2, HSF4, KDM5B, LCTL, MAF, NF2, PLAAT1, PLAAT3, PROX2, SHROOM2, SKI, SOX11, TDRD7, TMOD1, WNT5B, WNT7A, WNT7B
